GO0017147 wnt protein binding
Mus musculus, miEAA, miRWalk GO mature

microRNAs (18):
- mmu-miR-124-3p
- mmu-miR-125b-5p
- mmu-miR-181a-5p
- mmu-miR-184-3p
- mmu-miR-194-5p
- mmu-miR-19b-3p
- mmu-miR-26a-5p
- mmu-miR-297a-5p
- mmu-miR-301b-3p
- mmu-miR-31-5p
- mmu-miR-324-3p
- mmu-miR-324-5p
- mmu-miR-326-3p
- mmu-miR-340-5p
- mmu-miR-466h-5p
- mmu-miR-7b-5p
- mmu-miR-9-5p
- mmu-miR-96-5p
